Gene set: ACT1
Organism: Saccharomyces cerevisiae
Source: YeastEnrichr library PPI Hubs BioGRID 2018
Set type: interaction partners of the named gene

Genes (169):
MCM3, IES2, DLD2, ARP4, UBE2I, SBP1, ABP140, YAF9, SWC4, MLP1, ARP8, PLP2, RPF2, TOM1, LSB1, HRB1, NGK1, BIL2, TCP1, RPN10, SGF29, CHK1, EAF1, SRM1, GCD6,
ERG13, IES6, GLY1, RNA14, VPS13, GBP2, RVS167, SAM50, NHP10, PFK1, SWR1, SCP1, CRN1, HHF1, IES1, IMPACT, AIP1, EAF7, CCT7, EAF5, BUD6, ACT1, RPN11, MYO5, TWF1,
ABP1, MLP2, PAT1, SMY1, MGS1, MIC60, DSN1, DHH1, ARP3, MYO2, CWC2, TPM2, PMP1, IQG1, SBA1, IES4, PWP1, MCM6, BNR1, NUP2, CCT2, SEC10, VPS1, PGK1, ARP2,
DRN1, YSC84, SMI1, YKT6, NYV1, HTB1, CSE4, INO80, ARP5, RPT5, HTZ1, ESA1, YIH1, MCM5, BNI1, HHT2, SHE3, AIM7, VAC8, EAF6, GCS1, SMT3, ORC1, SPO12, PGI1,
CCT6, DOC1, VPS71, ECM29, HTA1, BEM1, SWC5, YNG2, CYR1, TIF11, RPN1, SUP35, CCT4, CCT5, GCD7, ACTB, BIL1, TPM1, VPS72, ACTG1, SRP54, TAF14, RSP5, PIN3, MYO1,
ABF2, RVB1, INO4, ESC1, MYO4, PFY1, BDF1, CDC11, EPL1, NOP15, GCN1, RVB2, LAS17, SAC6, SSK2, ENO1, CCT8, SSB1, HOI1, SSB2, CAP2, SRP1, SRV2, SHE2, RLP7,
SLA2, VID24, BFR1, TPI1, ASC1, CCT3, VCL, NAB2, COF1, RTC1, IGO1, VMA2, VRP1, SEC2, UBC, IXR1, HSP104, SWC3, HSP82
